hsa-miR-608
Homo sapiens, DIANA-TarBase v9

Targets supported by Luciferase Reporter Assay (2):
- CD44 (CD44 molecule (IN blood group))
- CDC42 (cell division cycle 42)
